# Autosomal dominant spastic paraplegia type 3

Organism: Homo sapiens
Source: Orphanet rare diseases and associated genes

A rare, pure or complex form of hereditary spastic paraplegia, with variable phenotype, typically characterized by childhood-onset of minimally progressive, bilateral, mainly symmetric lower limb spasticity and weakness, associated with pes cavus, scoliosis, sphincter disturbances and/or urinary bladder hyperactivity. Rare additional associated manifestations may include mild intellectual disability, axonal motor neuropathy, and seizures.

Associated genes (1):
- ATL1 (atlastin GTPase 1): disease-causing germline mutation(s), PMID:11685207

Identifier: ORPHA:100984
Parent terms: is a Pure or complex autosomal dominant spastic paraplegia
